DLX2 (Homo sapiens): relations recorded in curated interaction databases

DLX2 interacts with AVP (IntAct/BioGRID) [PMID 24722188]; DGCR6 (IntAct/BioGRID) [PMID 24722188]; DIP2A (HPRD) [PMID 11675124]; DLX5 (BioGRID) [PMID 9111364]; GRHL1 (IntAct) [PMID 35013237]; GRN (IntAct/BioGRID) [PMID 25416956]; HOXC8 (BioGRID) [PMID 9111364]; MAX (BIND) [PMID 12808131]; MKRN2 (BioGRID) [PMID 32460013]; MSX1 (BioGRID) [PMID 9111364]; MSX2 (BioGRID/HPRD) [PMID 9111364]; MVP (BioGRID) [PMID 24722188]; NCOA2 (HPRD) [PMID 11675124]; PIK3R1 (IntAct/BioGRID) [PMID 21988832]; PRKN (IntAct/BioGRID) [PMID 24722188]; RYBP (IntAct) [PMID 34316702]; TOP3B (BioGRID) [PMID 35748872]; TSPOAP1 (BioGRID) [PMID 24722188]; USP44 (BioGRID) [PMID 32076268]; XRCC6 (BioGRID) [PMID 11279128].